Gene set: cell morphogenesis involved in differentiation (GO:0000904)
Species: Danio rerio
Database: FishEnrichr library GO Biological Process 2018
Set type: genes annotated to a Gene Ontology biological process

Genes (31):
adora2b arl13b arrb1 cxcl8a ephb3a f2r fn1a gpr183a ifng1 ifngr1 ilk itga5 lef1 mecom mettl3 mpi nedd4a parvaa parvab parvb parvg pmm2 popdc1 ptk2ab rb1
rilpl1 rilpl2 runx1 tet2 tet3 ythdf2
